Organism: Homo sapiens
Source: miEAA, NPInter mature

microRNAs (13):
hsa-miR-1255a, hsa-miR-1255b-5p, hsa-miR-1287-5p, hsa-miR-1293, hsa-miR-139-3p, hsa-miR-193b-3p, hsa-miR-22-3p, hsa-miR-2861, hsa-miR-384, hsa-miR-4254, hsa-miR-4277, hsa-miR-542-3p, hsa-miR-582-3p

microRNA set: PRPF19
